MPP6 (Saccharomyces cerevisiae): relations recorded in curated interaction databases

MPP6 interacts with CCR4 (BioGRID) [PMID 29158339]; DDI1 (IntAct/BioGRID) [PMID 16554755]; DIS3 (IntAct/BioGRID) [PMID 16554755, 18591258, 28877463]; LRP1 (IntAct/BioGRID) [PMID 16554755, 18591258, 28877463]; NOP56 (BioGRID) [PMID 18591258]; NRD1 (BioGRID) [PMID 18591258, 27076633]; PAB1 (BioGRID) [PMID 18591258].